# RARA (retinoic acid receptor alpha)

Organism: Homo sapiens
Source: ChEA3 tissue library, hematopoietic
Content: genes co-expressed with the factor in samples of this tissue

Co-expressed genes (300):
SPI1, TCIRG1, EFHD2, FMNL1, ARAP1, EHBP1L1, RNF166, PLXNB2, ZMYND15, COTL1, C10orf105, GMIP, TNFRSF1B, SBNO2, SH3BP2, ARRB2, CEBPB, ARHGEF1, ZBTB7B, NBEAL2, PITPNM1, FCGR2C, PSAP, LRRC25, RIN3,
RP11-120K18.3, LILRB2, MIDN, CROCC2, VASP, PPP1R9B, JUNB, RELT, UNC93B1, VSIR, OGFR, PRKACA, CSF1R, PLEKHM2, FBRS, KNDC1, CHMP4B, RP5-966M1.6, SH3BP1, LILRA1, RXRA, PREX1, CTSZ, GNAI2, THEMIS2,
MYO1F, ANAPC2, HLA-B, ABHD17A, CIC, GPR20, WAS, PNPLA6, GRINA, PLCB2, CSK, LIMD2, NPEPL1, FLNA, TMEM259, ZYX, ZNF703, RAPGEF1, FGR, MYO1G, ELF4, HK3, MARK2, FCGR3A, SH2B2,
CYP4F22, KIFC2, ARL8A, PPP1R12C, PLEKHO2, DCAF15, CLASRP, CSNK1G2, ITGB2, FOSL2, PLEC, RAB5C, CDH23, PBX2, IL10RA, GRK2, NCOR2, METRNL, HLA-C, NDOR1, SLC6A6, CSNK1D, STX11, MS4A14, LRCH4,
CLCN7, LYNX1, SLC15A3, CARD9, INPPL1, REXO1, ARHGAP45, IMPDH1, ARHGAP4, PLPPR2, RNASET2, TGFB1, GPBAR1, RP11-603B24.6, PNPLA2, EHD1, FURIN, DAGLA, RASA3, ZNF316, APOBR, LYN, MYO9B, SNX18, GNB2,
NFAM1, SUN2, SECTM1, MAP7D1, CCDC88B, LENG8, TEPSIN, CYBA, ZNF710, SERPINA1, MGAT1, HSPA7, KDM6B, STK10, MYH9, HCK, PKN1, ZFP36, CORO1A, TRAPPC14, FAM110A, RAB35, ADAM8, ARHGDIA, LTB4R2,
RASAL3, TMEM63C, ERF, HDAC10, GAA, ITGAL, ATXN7L3, ACAP3, CASP5, NADK, UBALD1, PFKFB3, PIM3, ZNF385A, SEPTIN9, KLF16, LMF2, BCL3, SRRM2, STIMATE-MUSTN1, LYPD2, IQSEC1, KLF13, GRK6, ESRRA,
NLRP6, LFNG, KCNQ1, AC079325.6, TTYH3, MBD6, TSC22D4, USF2, MAPK7, NSMF, ZNF865, HLA-A, SLC49A3, BCL6, MAFB, SKI, ARHGAP27, TMC6, MAN2B1, ADGRE5, SIRPA, FGFRL1, MAP3K11, TYK2, CAMTA2,
UNC119, MAPKAPK2, RAP1GAP2, PRMT2IP, ZMIZ2, TLR2, LPCAT1, CHPF2, CFP, GABARAPL1, ZC3H12A, RNPEPL1, CYTH1, PPP1R15A, STX16-NPEPL1, MAPK8IP3, DNM2, TYMP, OLIG1, ARFGAP1, TNFAIP3, ARHGAP30, CORO1B, BTG1, ABCD1,
CYTH4, RGS19, LAPTM5, LILRB1, CTSS, MINK1, MCL1, LASP1, DENND3, RP11-47G11.2, PRR12, MS4A7, CSRNP1, ZNF598, IZUMO4, STAC3, HSPE1P18, STAT6, NACC2, PER1, ARHGEF10L, ISY1-RAB43, GRN, PCNX3, RP1-229K20.5,
KCNAB2, ADCY7, RALGDS, HNRNPL, CD300E, APH1A, DDX39B, DNAJC5, MTCH1, ZDHHC18, NEURL4, PPP1R18, DUSP1, PIEZO1, MPEG1, TELO2, DOK2, MSN, MEF2D, ITM2B, PARP10, LEMD2, KCNC3, SDF4, FGL2,
LIPN, FZR1, G0S2, AMDHD2, STRN4, FLII, ATXN2L, TMEM102, AKT1, SSBP4, RASSF5, GIMAP1-GIMAP5, PKD1P1, YKT6, TGOLN2, PGAP6, SH3BP5L, BRD2, DGKZ, AP2A1, ATG16L2, HSF1, AC093162.5, DNAJB2, LAMP1
